Nr5a2
Mus musculus, miEAA, TransmiR Transcription factors precursor

microRNAs (74):
- mmu-let-7b
- mmu-let-7c-2
- mmu-let-7e
- mmu-mir-101c
- mmu-mir-106b
- mmu-mir-1190
- mmu-mir-12182
- mmu-mir-12196
- mmu-mir-12203
- mmu-mir-125a
- mmu-mir-138-2
- mmu-mir-141
- mmu-mir-185
- mmu-mir-1934
- mmu-mir-1938
- mmu-mir-1960
- mmu-mir-1981
- mmu-mir-1982
- mmu-mir-200c
- mmu-mir-203
- mmu-mir-2139
- mmu-mir-21a
- mmu-mir-25
- mmu-mir-26b
- mmu-mir-29b-2
- mmu-mir-29c
- mmu-mir-3064
- mmu-mir-3075
- mmu-mir-3105
- mmu-mir-375
- mmu-mir-3965
- mmu-mir-5104
- mmu-mir-5104b
- mmu-mir-5113
- mmu-mir-5123
- mmu-mir-5125
- mmu-mir-5135
- mmu-mir-6394
- mmu-mir-6541
- mmu-mir-677
- mmu-mir-6900
- mmu-mir-6911
- mmu-mir-6919
- mmu-mir-6931
- mmu-mir-6935
- mmu-mir-6947
- mmu-mir-6955
- mmu-mir-6957
- mmu-mir-6959
- mmu-mir-6966
- mmu-mir-6969
- mmu-mir-6990
- mmu-mir-6993
- mmu-mir-6995
- mmu-mir-7000
- mmu-mir-7001
- mmu-mir-7004
- mmu-mir-7008
- mmu-mir-7013
- mmu-mir-7031
- mmu-mir-7048
- mmu-mir-7076
- mmu-mir-7119
- mmu-mir-7212
- mmu-mir-7219
- mmu-mir-7235
- mmu-mir-7240
- mmu-mir-7650
- mmu-mir-7657
- mmu-mir-7668
- mmu-mir-7671
- mmu-mir-8098
- mmu-mir-93
- mmu-mir-99b
